Organism: Sus scrofa
Source: Gene Ontology annotations
Aspect: molecular function
Evidence codes: IBA biological aspect of ancestor; IEA electronic annotation

Genes annotated directly (3):
- SLC9A6 (solute carrier family 9 member A6): enables, IBA; IEA
- SLC9A9 (solute carrier family 9 member A9): enables, IBA; IEA
- SLC9D1 (solute carrier family 9 member D1): enables, IEA

Genes annotated directly: enables, IBA (6):
- SLC9A1 (solute carrier family 9 member A1)
- SLC9A3 (solute carrier family 9 member A3)
- SLC9A4 (solute carrier family 9 member A4)
- SLC9A5 (solute carrier family 9 member A5)
- SLC9A8 (solute carrier family 9 member A8)
- SLC9C1 (solute carrier family 9 member C1)

GO term: potassium:proton antiporter activity
Enables the transfer of a solute or solutes from one side of a membrane to the other according to the reaction: K+(in) + H+(out) = K+(out) + H+(in).
Identifier: GO:0015386
Synonyms: potassium:hydrogen antiporter activity
Parent terms: is a solute:potassium antiporter activity; is a metal cation:proton antiporter activity
